Organism: Homo sapiens
Source: miEAA, miRTarBase mature

microRNAs (1):
- hsa-miR-335-5p

microRNA set: APCDD1L
